Spermatocytes, Testicle
Macaca fascicularis, singleCellBase

Papers: Single-Cell RNA Sequencing of the Cynomolgus Macaque Testis Reveals Conserved Transcriptional Profiles during Mammalian Spermatogenesis
Tissue: Testicle

Markers, PMID 32795394 (2):
- AURKA (aurora kinase A)
- PIWIL1 (piwi like RNA-mediated gene silencing 1)
